Organism: Mus musculus
Source: Gene Ontology annotations
Aspect: molecular function
Evidence codes: IBA biological aspect of ancestor; IEA electronic annotation; IMP mutant phenotype; ISO sequence orthology; ISS sequence or structural similarity

Genes annotated directly (5):
- Slc17a9 (solute carrier family 17, member 9): enables, IEA; ISO PMID:18375752
- Slc25a17 (solute carrier family 25 (mitochondrial carrier, peroxisomal membrane protein), member 17): enables, ISS; IBA; IEA; ISO
- Slc25a4 (solute carrier family 25 (mitochondrial carrier, adenine nucleotide translocator), member 4): enables, IEA; ISO
- Slc25a41 (solute carrier family 25, member 41): enables, IMP PMID:18928449
- Slc25a42 (solute carrier family 25, member 42): enables, ISS; IEA; ISO

Further genes annotated to more specific terms (5):
- Slc25a23 (solute carrier family 25 (mitochondrial carrier; phosphate carrier), member 23)
- Slc25a24 (solute carrier family 25 (mitochondrial carrier, phosphate carrier), member 24)
- Slc25a31 (solute carrier family 25 (mitochondrial carrier; adenine nucleotide translocator), member 31)
- Slc25a5 (solute carrier family 25 (mitochondrial carrier, adenine nucleotide translocator), member 5)
- Slc35b1 (solute carrier family 35, member B1)

GO term: ADP transmembrane transporter activity
Enables the transfer of ADP, adenosine diphosphate, from one side of a membrane to the other.
Identifier: GO:0015217
Parent terms: is a adenine nucleotide transmembrane transporter activity; is a purine ribonucleotide transmembrane transporter activity
Child terms with annotated genes: ATP:ADP antiporter activity (5); ADP:phosphate antiporter activity (3)
